# renal cell carcinoma

Organism: Homo sapiens
Source: Harmonizome dataset OMIM Gene-Disease Associations
Set type: phenotype
Association: gene-phenotype associations by literature evidence for phenotype-causing gene mutations
Measurement: association by literature curation

A carcinoma arising from the renal parenchyma. The incidence of renal cell carcinoma has increased by 35% from 1973 to 1991. There is a strong correlation between cigarette smoking and the development of renal cell carcinoma. The clinical presentation includes : hematuria, flank pain and a palpable lumbar mass. A high percentage of renal cell carcinomas are diagnosed when an ultrasound is performed for other purposes. Diagnostic procedures include: ultra sound, intravenous pyelography and computed tomography (CT). Radical nephrectomy is the standard intervention procedure. Renal cell carcinoma is generally considered to be resistant to radiation treatment and chemotherapy.. A heterogeneous group of sporadic or hereditary carcinoma derived from cells of the KIDNEYS. There are several subtypes including the clear cells, the papillary, the chromophobe, the collecting duct, the spindle cells (sarcomatoid), or mixed cell-type carcinoma. (Experimental Factor Ontology, EFO_0000681)

Genes (3):
HNF1A RNF139 SLC49A4

Link: http://www.omim.org/entry/144700
